PMC6547541-13059 2019 1713 MOESM2 ESM.xlsx-Betw UP-Unnamed 40
Homo sapiens, Enrichr library Rummagene signatures

Study: PMC6547541
Set type: gene sets mined from supplementary tables of open-access papers
Resource: https://rummagene.com/

Labelled up (18):
- RORB (RAR related orphan receptor B)
- TRAPPC5 (trafficking protein particle complex subunit 5)
- INS (insulin)
- ZNF385A (zinc finger protein 385A)
- SERPINE2 (serpin family E member 2)
- VEGFB (vascular endothelial growth factor B)
- PEX14 (peroxisomal biogenesis factor 14)
- TMSB4X (thymosin beta 4 X-linked)
- SSBP3 (single stranded DNA binding protein 3)
- TRIM6 (tripartite motif containing 6)
- TAF9 (TATA-box binding protein associated factor 9)
- PSMD4 (proteasome 26S subunit ubiquitin receptor, non-ATPase 4)
- RPS14 (ribosomal protein S14)
- RGMA (repulsive guidance molecule BMP co-receptor a)
- RUNX1T1 (RUNX1 partner transcriptional co-repressor 1)
- VWC2L (von Willebrand factor C domain containing 2 like)
- SNAI2 (snail family transcriptional repressor 2)
- NPAS3 (neuronal PAS domain protein 3)
